maternal effect
Mus musculus (genes given as human orthologs), Harmonizome dataset MPO Gene-Phenotype Associations

expression of a phenotypic trait in a female animal's offspring that is dependent on the maternal genotype (Mammalian Phenotype Ontology, MP_0003718)

Link: http://www.informatics.jax.org/searches/Phat.cgi?id=MP:0003718
Set type: phenotype
Association: gene-phenotype associations from phenotyping studies of knockout mice
Measurement: association by various assays depending on phenotype

Genes (58):
AIRN, ASIP, ATOX1, ATP7B, AXIN1, BLOC1S6, BSX, BUB1, CDC20, CLP1, CNR1, CRH, CSF2, CSN2, DLG4, DPPA3, DPPA4, EIF2AK4, EIF4H, ETNK2, FOXB1, G3BP1, GJA1, GPR3, HORMAD1,
HSF2, IL11RA, ITGB3, KDM1B, KHDC3L, KPNA6, LDLR, MRE11, MTHFD1, NFIA, NLRP5, NME1, NOS1, NOS3, OOEP, PHEX, PLA2G4A, PMM2, PTGS1, RBP2, RRAS2, SLC11A2, SLC23A1, SLC30A4, SLC39A3,
SLC39A4, SUPV3L1, TMPRSS6, TP73, TSHR, UBE2Q1, ZAR1, ZFP57
